# super elongation complex

Organism: Xenopus tropicalis
Source: Gene Ontology annotations
Aspect: cellular component
Evidence codes: IBA biological aspect of ancestor; IEA electronic annotation

A transcription elongation factor complex that increases the overall rate of RNA polymerase II transcription elongation by suppressing transient polymerase pausing. At minimum, the complex contains a transcription factor of the ELL family, an EAF protein, and an AFF family protein or distant relative and most likely also P-TEFb and AF9 or ENL. The complex is conserved from yeast to humans. In Schizosaccharomyces pombe it contains Ell1, Eaf1, and Ebp1, but it is absent from S. cerevisiae.

Genes annotated directly (5):
- aff3 (AF4/FMR2 family member 3): part of, IBA
- eaf2 (ELL associated factor 2): part of, IEA
- eaf1 (ELL associated factor 1): part of, IEA
- aff1 (AF4/FMR2 family member 1): part of, IBA
- aff4 (AF4/FMR2 family member 4): part of, IBA

Shown not to apply (1):
- aff2 (AF4/FMR2 family member 2): part of, IBA

Identifier: GO:0032783
Parent terms: is a transcription elongation factor complex
